X chromosome (GO:0000805)
Homo sapiens, miEAA, GO Annotations indirect mature

microRNAs (131):
hsa-miR-30e-5p, hsa-miR-539-3p, hsa-let-7b-5p, hsa-miR-449a, hsa-let-7c-3p, hsa-miR-548w, hsa-miR-3180-3p, hsa-miR-30a-5p, hsa-miR-511-3p, hsa-miR-152-3p, hsa-miR-4708-3p, hsa-miR-548h-5p, hsa-miR-548c-5p, hsa-miR-573, hsa-miR-335-3p, hsa-miR-548ap-5p, hsa-let-7a-2-3p, hsa-miR-4478, hsa-miR-6506-5p, hsa-miR-7851-3p, hsa-miR-760, hsa-let-7e-5p, hsa-miR-922, hsa-miR-548ay-5p, hsa-miR-154-5p,
hsa-miR-664a-3p, hsa-miR-30c-1-3p, hsa-miR-4314, hsa-miR-548j-5p, hsa-miR-379-5p, hsa-miR-6816-5p, hsa-miR-330-5p, hsa-miR-4659a-5p, hsa-miR-548am-5p, hsa-miR-548b-5p, hsa-miR-5698, hsa-miR-548ab, hsa-let-7f-5p, hsa-miR-3611, hsa-miR-3977, hsa-miR-6756-5p, hsa-miR-3196, hsa-miR-608, hsa-miR-202-3p, hsa-miR-548ak, hsa-miR-204-3p, hsa-let-7i-5p, hsa-miR-548ar-5p, hsa-miR-548a-5p, hsa-miR-4458,
hsa-miR-548as-5p, hsa-miR-4793-5p, hsa-miR-3175, hsa-miR-3180, hsa-let-7c-5p, hsa-miR-6766-5p, hsa-miR-144-3p, hsa-miR-485-3p, hsa-let-7g-5p, hsa-miR-3192-5p, hsa-miR-92a-2-5p, hsa-miR-3151-5p, hsa-let-7d-5p, hsa-miR-493-5p, hsa-miR-214-3p, hsa-miR-3927-3p, hsa-miR-548i, hsa-miR-548ae-5p, hsa-miR-4795-5p, hsa-miR-92a-3p, hsa-miR-8085, hsa-miR-873-3p, hsa-miR-1908-5p, hsa-miR-4659b-5p, hsa-miR-619-5p,
hsa-miR-6870-5p, hsa-miR-6787-5p, hsa-miR-3613-5p, hsa-miR-3619-5p, hsa-let-7a-5p, hsa-miR-548k, hsa-miR-326, hsa-miR-548d-5p, hsa-miR-548l, hsa-miR-6731-5p, hsa-miR-7111-5p, hsa-miR-559, hsa-miR-196a-5p, hsa-miR-663a, hsa-miR-8055, hsa-miR-548av-5p, hsa-miR-548at-5p, hsa-miR-5590-5p, hsa-miR-4723-5p, hsa-miR-30d-5p, hsa-miR-30b-5p, hsa-miR-548bb-5p, hsa-miR-6831-5p, hsa-miR-5196-3p, hsa-miR-1304-5p,
hsa-miR-30c-2-3p, hsa-miR-4524b-3p, hsa-miR-4646-5p, hsa-miR-3616-5p, hsa-miR-4500, hsa-miR-761, hsa-miR-210-3p, hsa-miR-17-5p, hsa-miR-4651, hsa-miR-6741-3p, hsa-miR-8054, hsa-miR-4291, hsa-miR-548au-5p, hsa-miR-375-3p, hsa-miR-192-5p, hsa-miR-548o-5p, hsa-let-7g-3p, hsa-miR-373-3p, hsa-miR-3529-5p, hsa-miR-98-5p, hsa-miR-2276-3p, hsa-miR-548ad-5p, hsa-miR-223-5p, hsa-miR-548aq-5p, hsa-miR-6788-5p,
hsa-miR-30c-5p, hsa-miR-548y, hsa-miR-4776-3p, hsa-miR-6878-5p, hsa-miR-3929, hsa-miR-215-5p
